Organism: Homo sapiens
Source: ChEA3 tissue library, endocrine glands
Content: genes co-expressed with the factor in samples of this tissue

Co-expressed genes (300):
CDKL4, SERPINB13, AC006499.6, OR4L1, UGT1A4, MTND2P31, KIRREL2, CYP4F30P, ASMT, KARS1P3, RP5-1121H13.1, CCDC15, CSMD1, RP11-577H5.5, THEMIS, TREX1, CASK, RP11-713H12.1, CHAD, NAT16, PPIL4, GP5, ATRIP, MTCO1P11, LSM6,
KRT26, ZNF362, CNOT11, RP11-343C2.9, MED14, RP4-775C13.1, SRPK3, CAPN12, TRAPPC4, RASGRP4, RP11-452N17.1, TBP, ELMOD1, RPL7AP14, TP53AIP1, PMP2, CTD-3088G3.8, KARS1, RP5-1063M23.3, RPL21P18, AKR1B10, EEF1AKMT3, SLC6A14, C11orf98, CTB-50L17.14,
KBTBD2, NCDN, BNIPL, COMMD1, VNN2, CEP44, CTD-2206N4.4, HOATZ, BRICD5, RND1, HNRNPA1P3, ASAH2B, ZNF561, AC005154.7, WIZ, AC012454.4, VDAC2, CEACAM5, AP006285.1, AP006285.2, RP11-730A19.5, UPK3BL1, ACAA2, EFNA1, BPIFB1,
PDCD6IPP2, CRABP2, AGBL3, SMAD5, CYC1, ZNF835, AC016582.2, LRRC36, RP11-302B13.5, RRAS, SLC35A5, COG8, CCDC171, NEK10, GTPBP8, RP11-613M5.2, PIP5KL1, MVB12A, PCDHGA6, SEC61G, RP11-1348G14.1, VIPR2, TCAF2, TMEM105, FGD5P1,
DAND5, SKA1, PRORSD1P, LPCAT3, PGA3, ANKDD1A, AC022210.2, KLF2P4, RPL21P13, AL645728.1, PIH1D2, WARS2, CEBPA, ZNF85, CRYM, RPS3AP46, OLAH, CROCCP2, PSMF1, THAP6, RP11-291L19.1, ADRA1A, RP11-402K9.1, COX17, FBXL8,
NXNL2, TMEM106A, ZFP64, ADH7, MX2, SCN2B, DDX19A, MLST8, PEX2, GART, KRABD5, GPR161, SOX13, ZNF577, TMEM117, PPP3CA, ZNF90P3, ATRAID, MFN1, NOP2, FCHO1, DCUN1D2, PSG5, C19orf25, CDH12,
NIBAN3, CCNI2, PNO1, NEXN, POMP, SEZ6, TMC2, A2ML1, SLC22A11, SRC, AC009967.3, AC005251.3, UBAP1, CEP20, WDR3, SLC2A6, LRRC10, HNRNPUL1, KBTBD12, LDLRAD2, GUSBP1, ST20, TBR1, DHX30, TMEM91,
ALG9, BEST1, NBR2, LGALS3BP, DGCR5, AC090498.1, RP11-407P2.1, SNRPB, RNF141, NIP7, ELP3, IRAK4, ZNF528, PPP1R13B, TTC7B, ZNF254, SFXN5, EIF2S1, ZNF558, PNPLA1, RHOXF2B, PKD1L2, PTPN2, CEP68, RIC8B,
POMK, MTND4LP30, CCDC146, TBX4, AMER2, TOP1, EIF5AP2, RRP7BP, PIGR, FPR2, TCTN2, MS4A2, HSD17B1, RPS6P20, ARRB1, RGS11, POLR2J3, TMEM266, ZNF208, PIP5K1B, FABP2, RPL21P7, FGD5, LRRC37A5P, PLBD1,
ZNF707, WDR31, RP11-267J23.1, KCNK6, LARP4, ST18, P3H4, TTC19, CCDC170, RP11-2I17.1, MCPH1, ABCC6, B3GALT1, APBA3, POP4, CDH17, MTND6P4, LRRN4CL, IL15, PPIAP21, CNR2, G2E3, CXCR2, CLPX, NOVA2,
GHR, ZNF333, GNAQ, EIF3E, C16orf54, RP11-483G21.3, TMEM143, ZNF780B, PDILT, SNRPG, FRMPD3, UBE2Q2P1, PDE3B, TMEM134, NIFK, KIF18A, TBC1D10B, STXBP4, ATP1A4, CLCN2, ZNF549, WARS1, AMN1, ANKRD44, CCDC30,
MTATP6P2, GTF2H2B, CCDC51, TRPM4, MGRN1, SNX15, ABHD18, ETAA1, DAAM1, GLB1L3, KIN, PLPP2, ODAD3, ZNG1F, XRRA1, PRMT8, ANKLE2, RRP1, ZNF766, XPNPEP3, ROCK1, DCD, PAQR8, AC004953.1, PAFAH1B2

Transcription factor: ZNF699 (zinc finger protein 699)
